ZNF189 (Homo sapiens): relations recorded in MSigDB transcription factor motif sets

ZNF189 has its expression controlled by STAT1; TCF3.